Organism: Homo sapiens
Source: Enrichr library GeDiPNet 2023
Set type: genes associated with a disease
Resource: http://gedipnet.bicnirrh.res.in/

Genes (17):
AKT1, ALAD, ATM, BAP1, CST3, CSTB, CTSL, HES1, MLLT10, NF2, NTHL1, PDGFB, PGR, PTEN, SMARCB1, SMO, SUFU

Set: Intracranial Meningioma
